# DAND5 (DAN domain BMP antagonist family member 5) (part 4 of 4)

Organism: Homo sapiens
Source: TFLink, small- and large-scale evidence

Targets, continued:
LACC1, FAM168A, OTUD6A, TBCEL, C3orf38, STAU1, PLXDC1, ULBP3, ABCE1, ASTN1, ARPC4, ZFP69, CYP2J2, ADSS2, NCDN, PATL2, BCAS4, ANKRD13B, FAM193B, SMPD2, POLA1, NUDT19, ZNF222, PTGES2, PCNP,
NOC4L, CEPT1, FOXA2, TPMT, RNPS1, ERG28, IDH3G, NRSN2, HSD17B11, FOXP4, SMNDC1, TTC19, SETD3, RDM1, REC8, MOK, CLTB, ENTPD8, ZNF571, LYZL2, ZFYVE16, RAD18, XDH, COL14A1, SRGN,
PLIN5, NFE2L2, CNOT3, LSM14A, OST4, RNASEH2A, WNK4, C2CD3, ITCH, INPP5J, CYSRT1, SCAMP1, ANTXR2, EME2, SLCO4A1, KRT86, SLC39A1, ZSCAN29, LAMP1, NXT1, CPNE3, SLC25A29, RAP1B, COX17, KCNN1,
ALKBH3, REEP5, ASAP3, YARS1, MAF1, CALR, TMEM250, SMAP1, MAN2B1, KCNH2, SORBS1, ZNF350, GRID2, CORO1C, TEN1, CREB3L4, GOLGB1, LMO4, PBXIP1, HLA-C, ZNF672, MTX2, HELQ, NRROS, NEK3,
AK6, TRAF5, ETNK1, AVPI1, BRAP, ANO6, SYT11, IPO7, NAALADL1, VIPAS39, E2F3, MT2A, TPX2, EPHX2, SNTB1, TMEM106C, ANXA9, ARRDC2, EPRS1, FBXO3, TMEM51, TFAP2D, COL27A1, SEMA7A, RFXAP,
EGF, UGT1A5, NCAPD2, GRN, HEATR5B, SEPTIN9, SLC43A2, SP7, BLZF1, TRIM61, CR1L, TGIF2, SLC17A1, ASL, INPP5A, TLR2, MRPL22, SUDS3, HSPA9, ORM2, DRD4, SEMA5A, ADAP2, SNX19, SGF29,
ASDURF, SLC29A3, CXCL17, LTV1, EPHA2, MAOB, VILL, DIAPH2, TCF7L1, MAML1, DDX6, ZNF396, MED16, LRRTM3, CA11, DPF2, ILDR1, TAGLN, FGF19, E2F6, AKR1B15, NUTF2, TSSC4, NUP214, SREK1IP1,
PADI2, BBS1, ZRANB3, KCTD11, LCMT2, ATPAF2, SMU1, NBL1, ATP5PF, MFAP3, TRAPPC2, CACNA2D1, MTERF1, DCAF17, PTPN22, PPME1, ATP9B, FARS2, PBLD, SLC30A1, PDE6D, SYCE3, RGS1, KDM5D, RUFY1,
KCNJ13, CHP1, SRP72, BRIX1, CBR4, PLSCR4, C1QL4, HNRNPR, PPP1R37, ARHGEF11, PGM1, GPR180, CREB3L2, SERBP1, TTF2, LAPTM5, C2orf72, ACE, VWA3B, DKK3, FLVCR2, ASF1B, GHITM, AGMAT, VPS33A,
B3GALT4, NFAT5, C17orf100, AUNIP, NUP37, ITGA3, BUB1B, TEAD1, RMP64, ZNF337, LRP12, FAM53B, STN1, GMFB, FAS, UPF3B, PRKCI, AXL, CCHCR1, HSPA1B, DDX55, BCL6, PLPP3, FBRS, LY6E,
SRARP, SNAP25, TEC, IGLV3-10, ALDH5A1, AQP11, PLEKHH1, BLM, UBE3B, EEIG2, NOLC1, HSF4, PURA, GXYLT2, MTCL3, ZRSR2, RAB17, BNIP1, SYCP2L, PAQR9, TMBIM6, TTC38, ASXL1, PTGIS, SLC38A3,
TMEM222, SPRED2, ZSCAN1, CEP170B, DSN1, CD38, ADAMTS15, BAZ2A, GOLGA1, FAM174A, LIAT1, DCTN5, KCNH3, RPL36A-HNRNPH2, TNFAIP8, ZNF283, GABPB2, ARL15, ZER1, IKBKB, ALKBH7, AEN, ESCO1, EIF4G1, COL13A1,
CAB39, TTYH3, CHST6, CD2BP2, TMSB10, SLC39A4, BLOC1S1, RPS27, PANK2, ERCC2, ADAM8, PGBD1, HOXD12, EIF2B5, KLHL5, TNRC6B, TM4SF19, SGMS1, SLC41A1, NAP1L1, HLA-DOB, RAD51AP1, WNT6, LGALS3BP, FAM117B,
ZBTB48, PPM1H, FAM53A, ADRA1D, DPH2, AURKA, RGS9BP, SMG9, ZC3HAV1, AS3MT, EIF4E1B, WDR12, IL10RB, PHF10, ZNF227, CALHM2, ELOVL3, MPV17L2, SLTM, WEE1, IGFBP4, TXNDC17, PPP1R16B, SLC17A9, NR3C1,
DEPDC7, MAMDC4, STRBP, AZI2, ZNF622, PRDX2, NDUFAF3, DCTN6, FKBP7, TCF7L2, AP1G1, STON1, CDC7, BIVM, ISY1, UCHL5, ZNF500, UPP1, PTPRK, AMIGO2, CENPP, CYP19A1, ZMYM6, NATD1, IRAK4,
GALNT1, LPGAT1, FBXO22, DYRK3, TLE3, DUS1L, ADD2, DNAJB4, RSPH3, KLRG1, POLI, UQCRQ, KLC3, PSME4, BMP6, BMP7, PIK3R5, SLC25A30, SERPINA12, ERH, SCYL2, YIF1A, TSPAN31, CEP85, POFUT2,
ASIC1, TWIST2, RAB30, ADNP2, RAB31, IL5, TXNRD3, ECSIT, ACTR3, NOP14, LRRC45, PCDHB2, TMEM151B, SLC16A4, KATNAL1, PARVG, PRAC2, NAIF1, MALSU1, FAM222A, BCAT1, CHLSN, TRBJ2-3, TCF15, EDA2R,
RPS19, B3GNT7, C2orf92, STOX1, PPP1R15A, DENND5A, BACE1, KIFBP, NAT9, RGS17, GPR148, RORC, SF3B1, C8B, PTPRJ, AMDHD1, PYCR3, CCNB2, TMEM200C, TMEM92, LRRC52, ADH6, KRTAP2-4, ARHGAP19, CCN2,
SLC22A23, SCYL1, RPS6KA4, CHAT, CACNB3, BNC2, SPATA12, RPS2, CDC20, ADAM15, FOXJ1, PHGDH, ZNF432, PDXK, C1orf174, UBAC1, DLEU1, PLGRKT, FSIP1, CTRB1, ACAP2, RNF144B, INHBC, MYSM1, RAB29,
ZBTB5, PNPLA8, ZYX, CPEB4, DDR2, ARID3B, ADAM29, DAB1, ZNF106, KIT, PSPH, ZBTB3, FPR1, GAPVD1, IER3, COX6A2, PARS2, VMA21, PLEKHG6, PLSCR1, ANGPTL2, SLC39A9, STAT3, RUNX2, MYPOP,
SGO2, ADM2, SLC39A3, GATAD2B, INO80B, AKAP9, FNIP1, THAP1, C18orf32, BPIFB1, TMEM147, SFT2D1, GET4, PARP3, C16orf86, FRRS1, IGF1R, KHNYN, DUSP4, OLFML2B, LCN8, ZNF621, TYW3, FKTN, TRAV13-2,
ZSCAN32, CATSPERE, YTHDF3, DIS3, MRPS14, TAF9, LYN, ANKH, TIA1, GUCY2C, TBX20, ABLIM3, MST1R, SLC44A3, ANKRA2, CASD1, IKBIP, MMS19, TRIM14, KCNQ3, EMC10, CAPSL, HS2ST1, TNFRSF12A, SSR2,
TEK, SLC25A28, IL6R, TICAM2, AGBL2, BCL3, KIF3A, PTGER2, MALT1, KRABD3, TMEM132D, CPA4, WRAP53, RFC2, HOXB8, CYTH2, STIP1, COPA, POLM, LEMD3, ARIH1, RHOBTB3, FAM43A, NDUFS3, MBD4,
FGB, C1orf216, KANK2, SLC9A6, AK1, TRAJ11, SCAF4, PFN4, FKBPL, SERPINE1, MRPL42, SCYL3, CDHR3, SAP30BP, KRI1, S100A3, SRPX2, CAMK1D, RASA3, TMEM50B, ZNF512B, PLA2G2A, ALMS1, NANS, KRAS,
MAPKAPK5, TRAIP, TMEM239, CRELD1, UBA3, SH3D19, TCERG1, PAX9, CCDC102A, TNFRSF14, ACYP1, YBEY, ANGPTL4, ST6GALNAC4, NUP188, VDAC1, MREG, AMIGO3, ING1, SIGIRR, GVQW3, TXNDC11, RBIS, CD19, SYNE4,
AMH, SLC39A6, ING4, GSTM2, EDN1, COQ8B, RAB15, TAPBP, CBFA2T3, SLC6A14, RELL2, CYBRD1, CYGB, SSTR2, CYREN, VAV1, LRATD2, BCAP31, RGS16, ARV1, SLC16A7, ZDHHC14, CNTNAP2, DNAJC10, ID1,
TPGS1, ZNF69, MOB1B, ATF6B, RPEL1, ZNF485, MYO18B, SPIN2B, CNNM3, MOGAT1, AHCTF1, FEZF1, DHRS12, CFI, SERPINA10, XYLB, SEMA3E, ADGRL3, SUPT20H, NOG, SLC1A5, MRPS24, ABCF1, ANAPC7, LIPA,
PHKG2, PTPN3, RNASEL, SHPK, DDX24, TMEM265, ZNF718, SLC7A6, TBC1D7, ZNF670-ZNF695, TRIB1, CCDC112, CNPY3, ORC3, GLS, KLHL41, ZMAT1, CHI3L2, FAM78B, WDR55, SPATC1, SNIP1, RNASEK, ACER3, PNKP,
LGALS3, CCDC6, BDH1, CD63, TAF9B, ELP2, BCAT2, E2F7, TSR3, PIGC, HBG2, AKR1A1, PLCXD2, KANK1, DLG2, ZDHHC16, RPSA, KRIT1, COA3, RELL1, PRPF31, GMCL1, ZNF496, APOO, PPFIA3,
ZNF239, SMCHD1, DRC3, COX7C, NEK11, USP42, ZNF517, POGLUT1, ZDHHC9, PDCD2, RPS24, DRC1, UBE4B, UBE2H, ARL5B, PLEKHH3, KBTBD3, DNLZ, SEC13, NINL, TMA16, DENND10, LARP6, ATP12A, UNC79,
COL11A2, RIMBP2, SPEF1, HMX1, GPRIN2, MIS18A, CWF19L2, LYSMD3, NHLRC1, CRTAP, TRBJ2-2P, GPR158, CTBS, MYBL2, GALNT6, NDUFA11, CYLD, SPTBN1, ZNF654, NEURL4, HSPBAP1, EHD3, CD6, HAAO, DRC9,
CHCT1, B4GALT4, DHRSX, ADCY5, TXNIP, RASGEF1B, UBXN2A, WNT1, MANF, CTSV, IL6ST, CKAP2, EFNA4, ARHGDIA, SUPT5H, SLC22A31, ARHGAP21, UEVLD, RABGEF1, AGL, UBE3A, LRRC25, OGFOD1, TUBB2A, CHSY1,
ATP6AP1, GM2A, FLOT2, RANBP9, ANKRD63, EPHA7, ARL8B, CBLN3, RGS10, MALL, NBR1, HP1BP3, TAF5, ZNF320, FOXI2, PER2, DPP8, CTU1, ZCCHC2, BCL2, PCOLCE2, LRFN5, ZNF461, GOT2, CDIPT,
ATP1A1, AHI1, TOMM40L, NEK8, HTR1A, METTL16, NUP50, MOV10, ABHD11, EIF2B4, ZFYVE26, METTL22, SLC75A1, BCL2L11, PCBP1, SSBP1, AGPAT3, PKNOX2, DYNC2I2, CEP76, GALNT10, MSL2, PNKD, THY1, CEBPE,
SLC34A3, TOMM20L, MBTPS2, KLF16, SYNGR2, BAG3, VAX2, TSC22D1, GLS2, SPDL1, FCSK, EXO1, SFN, RPS19BP1, INPP4A, MTCH1, DNM1L, WRNIP1, SRP54, MCAM, KIDINS220, ICAM5, PDCD6, GDE1, PNN,
ASPHD1, PACSIN3, SIRT5, ANKRD2, KIF2A, XPNPEP3, ZNF625-ZNF20, APOBEC3H, GSK3B, FOXP1, MEIS3, TRAPPC10, POR, LZTFL1, ST20, BRMS1, FLNB, AKR1C2, HEMK1, BCL11A, FERRY3, COQ9, SNX8, FAH, BTRC,
CKAP2L, CCDC42, ZNF302, CDK5RAP3, MMEL1, CNPPD1, ALDH1B1, NUP58, CTDP1, SOCS4, SUCLG2, KLHL18, BIRC5, CERS2, EXOC7, DERA, RAC2, TRGV8, DHX38, RAD52, TMX3, PRRX1, FAM217B, PAAF1, FAM120AOS,
TARS2, NELFB, UBE2F-SCLY, COL6A1, CAMSAP2, ZNF117, GARIN2, HACD3, SMAD7, YWHAG, CALD1, CCDC116, ANP32E, REXO5, GPX8, HDHD2, FTSJ1, ATG3, CENPS-CORT, MMADHC, LYSET, KIAA0319L, MAN2B2, BBOF1, CLNK,
DCAF4, RAB3A, TYW1B, FAM227A, INAFM2, GPD1L, C1GALT1C1L, ZAR1L, NPTX2, CFDP1, CASTOR3P, NDFIP2, PRDM13, DCAF16, ARID1A, NAA80, PDIA5, SETDB2, ADAMTS1, NOL4, KATNAL2, MIOS, ZSCAN12, IRS1, PDK4,
DUT, ZFYVE28, CHTF8, STAG2, MANBA, THEMIS2, NFYB, HOXC13, NME5, TCTN1, ZFPM1, GPR35, ACE2, WDR83, RDH13, ANKRD33, FFAR4, TPM1, MAB21L3, EEPD1, ZNF440, AGTPBP1, NAA35, NPTN, WWC2,
RBBP5, INTS3, ZSCAN5A, ALYREF, SLC38A5, RPA2, BCR, SNORC, ZNF510, USP49, DLEU7, ASB1, SLC24A1, ZNF304, BTBD19, CDC45, MANSC1, YAP1, RNASEK-C17orf49, ZZZ3, ABHD10, ZNF888, DEPDC1B, FA2H, TMEM200B,
HP, SHLD1, THAP12, GIMAP8, ARL11, MIR1915HG, RPS6KA1, INO80D, GORASP2, CSTF2, RECQL5, UBAC2, CETP, ACSL4, CERKL, RXYLT1, NELFE, POGK, TOX2, CYB5R3, GOLPH3L, TRIOBP, EDC3, NAA16, SLC25A47,
IFI16, TRMT11, GPNMB, NARS2, PHF7, CXCR2, TPI1, RPS23, CFAP144, MORN3, PTBP3, STK3, GALNT3, RCCD1, GOLT1B, TMPRSS11F, B3GAT3, APOA4, CYP46A1, FHIP2A, TRAJ7, POLL, EML3, MICU3, NR2E3,
MSX2, AREL1, CRTC3, CLTA, CXCL14, LARS1, ITGB1, IL17C, CNPY2, CHP2, GRIFIN, STEAP1, EGR3, BAG4, HPRT1, ZNF526, MIEF2, CUL7, NOP56, BATF, ZBED6, BAHCC1, SNAPC5, AP3M1, MISP3,
KCNT1, MTFMT, NCBP2L, C2orf15, CCDC159, DRC7, SEC22A, SMG1, HMBS, CENPN, STX2, WDR70, TMEM179B, BTBD2, CEACAM16, CCDC167, MMRN2, NUP107, UBE2E1, CTBP2, NUCKS1, AMBRA1, ANKRD24, EDN3, ZNF134,
FYB1, NIN, RBM28, NOC3L, IPO9, GLCE, CCDC88B, ADAMTS6, ARHGAP10, HOXA10, RELT, GDPD2, AP5S1, NOL9, NF1, ZNF317, LDLRAD3, C1R, C1orf56, PIR, GNAI2, SLC22A9, CCDC174, SH3BP5L, INPP5B,
RGN, HERPUD1, MBLAC2, ZNF814, SH2D7, FCRLA, TRAPPC14, BEX3, CCL2, ABCC2, C17orf107, LIN7A, CAPN10, CELF6, ITPRIP, C1orf210, FAAH, SFTA2, GLIPR1L1, TRIM32, MTFR1, BCL7B, DNA2, ZNF587B, GEMIN2,
TSEN15, SEZ6L, EIF2S1, DUSP23, SERPINH1, MICU2, ACYP2, EMP2, CLDN1, CFAP57, MLXIPL, DCC, CP, MARCHF3, TSHZ3, MGA, SCRN2, ACBD3, PDE10A, LCA5L, SECTM1, PSMA5, RSRP1, COPG1, CTDSP1,
COX10, CFAP298-TCP10L, SLC6A16, PCIF1, MOB4, CNP, MEX3B, EZH1, ABHD12, UBE2L6, GHDC, KEAP1, TSPYL6, LHPP, IGHMBP2, SLC35F3, DMGDH, ALB, WBP11, ABI1, DDX39B, CCDC122, POLE3, DPF3, SEC61B,
ATL3, BNIP3L, TMEM212, GINS1, SCEL, DNMT1, F13B, KIRREL1, RPRM, DNAJB9, TUBG2, BAZ1B, FOXL1, RPS14, TUSC1, SETD1B, MCUB, ARHGAP24, TTC23L, ZNF217, RBSN, SNAPIN, SLC7A7, CPD, LYRM1,
CITED2, SLC7A10, ANKIB1, EIF4H, COMMD10, GOLM2, DIRAS1, PKN1, RNF208, CHST13, EGLN3, COPB2, GDAP2, PROC, DPH7, LRRC46, MORC3, GANC, VEGFC, PWP1, GDA, IRAK2, CEND1, PSMB8, ARFGEF1,
GRK2, UMAD1, IMPDH2, RNF187, SRP68, NCAPH2, CMTR1, XRRA1, ELAVL1, ALDH1A1, SHC2, ANOS1, SCNN1G, STK38, SLC38A10, GPBP1, JAKMIP2, PBX3, RBPMS2, SKOR2, ZNF549, NXPH4, P3H1, RAB4A, AJM1,
ME1, TLE2, RINT1, HLX, FNTB, FUT7, AMBP, EHD2, ACOT1, CENPBD1P, IQCC, ULBP2, APOF, DAGLB, ATP6V1B2, HGH1, TMEM97, MLKL, HNRNPK, MMP28, ERVMER34-1, S100A10, DMRTA2, CD302, NFU1,
TANK, PGP, THOC1, RIC1, COX18, SPAST, EXOSC2, LACTB, RNF144A, CBLB, YIPF2, SYTL5, MOB3A, LPIN2, KCNH1, PXT1, RAB6A, DNAI3, PRELID1, PATJ, SLF1, C6orf132, CAPG, NHERF2, QSOX2,
KLHL26, CD7, SLC5A9, ID2, CSNK2A2, NFIB, HDAC3, TMEM230, CHCHD6, ACP6, GP1BB, PLEKHF2, SLC19A2, ZNF572, DENND6A, FYN, ATF4, ING5, RPL37, HACE1, HNRNPUL2-BSCL2, RPL14, CFAP418, HSP90B1, RHOBTB1,
CENPI, PAGR1, SLITRK4, LRPAP1, THBS3, ABCD3, H1-10, DTL, NAB2, AUP1, COA1, IGHV1-24, TNNI2, FAM161B, ATP11B, IER3IP1, LRP1, LRRC1, KCNG3, KHSRP, ITGB3BP, ANKRD54, PPHLN1, CHST14, CREG1,
SLC13A3, CDK5RAP2, NR2F6, GPKOW, NEDD4L, CHD1, SERP1, PER1, TF, ISCA1, TGFB2, ZFAND3, CLDN4, EVA1C, CREBBP, CDK19, JMJD6, CYYR1, LY86, SLC39A11, GOSR1, PRICKLE1, TCF12, MMRN1, CNOT1,
STX16-NPEPL1, PSMG1, FUCA1, PRR15, PTGER1, RAB28, HSP90AB1, PTER, TMEM35B, IDUA, SH3BGRL, ILRUN, PRR11, PKN3, PGK1, EIF4EBP1, FAM111B, SLC34A1, ACY1, SPTLC3, CBX6, POGLUT2, NIPAL3, ZDHHC21, ZSCAN20,
FUBP3, PRADC1, H2AC25, MUL1, ST3GAL2, ASB4, SLC30A6, HJURP, PTTG1, NDUFA6, RNF34, CCN5, ASB16, NSD2, DLX2, TCAF1, ZNF805, KRT36, H2AZ2, PHC1, CCDC13, PBRM1, ESAM, CFAP65, RASAL2,
PSMA4, TMEM53, RNFT1, RPAP3, SQSTM1, ENKUR, EFCAB7, NT5E, SLC51B, NCOA1, APBB3, RBFOX2, ABCC5, H2AC14, DUSP28, IFT140, PPP2R2B, ZFYVE21, SEC22C, METTL17, GALM, KLHDC7A, METTL3, KRT23, NDUFAF4,
SLC38A12, YWHAQ, MRPS33, XKR6, PIGZ, PRKAA1, GPR20, ERVK3-1, ASAH2, APBA1, KLF15, MYH7, KRTCAP2, OLFML2A, STX6, RADX, BFSP1, HYCC2, CXCR1, ARL14EPL, CNN1, ST8SIA4, COCH, ZNF763, FN3K,
TRDV3, AKAP8L, DELE1, DPP9, KDM1A, GCM2, ATRAID, PPP1CB, RIPOR3, EFNA5, EIF2S3, GAB1, NCBP2AS2, REXO4, NPAS3, PSMC3IP, ZNF594, MCEMP1, RPS11, RASSF6, MAX, PNPT1, FGF22, KAT6B, JMJD7,
MAP1A, RHOU, RNF114, AJUBA, MARCHF10, AP3B2, FZD10, IFT70A, ATXN10, IDH2, RWDD3, COP1, TRAJ41, GPR37, DDX51, ATP6V0B, PGM2L1, ADGRD1, SERTAD2, WWC1, NOS3, SPESP1, GJD3, EN2, SIRT6,
BLOC1S5-TXNDC5, GTF2E1, LEPR, CCS, TRAF6, CACYBP, MRPL1, ST6GAL2, NUP160, TRIM28, PIWIL2, RANGAP1, MAPRE1, PML, FETUB, CFAP97D1, CPO, MIMS2, MFN2, FGL1, PFKFB1, ASPHD2, FITM2, SNX25, RANBP2,
TRAJ49, SACK1C, TEX10, FAM91A1, TNS2, MON2, MAML2, POLG2, LRFN4, RTBDN, ARL4C, CEP290, REXO1, CEP131, FERD3L, ENOX2, TTLL13, TNP2, SAP18, DPYSL5, ESPN, ME2, C1orf21, RPL17, LHX4,
ZNF414, SBNO1, GPR137B, SIK3, HAUS2, DAZAP2, ZNF586, VAMP4, HYCC1, RTL8A, WIZ, COMMD2, RPA3, ZNF493, DNAJC4, ATP6V1G1, DHX9, PGBD5, RPS13, AMHR2, PLEKHG3, CPSF7, MSX1, ONECUT2, LSR,
CAPZA2, PTP4A1, MAN1A1, IQUB, CADM3, GCAT, TOMM40, CCNB1IP1, IQCJ-SCHIP1, SCAI, RFC1, MNMIP1, ZNF836, MT1G, PLA2G15, SLC25A36, ZFP36, RARG, VPS9D1, DNAI1, CLPB, SPG11, AP4M1, TESK2, TMCC2,
UBE2R2, RPL17-C18orf32, FUT9, SOD2, GTF2F2, CER1, SDSL, DOCK7, SNRNP200, LARGE1, MROH5, ZNF442, GNL3L, WDR46, NDUFS8, FBN3, ADSL, ZNF570, C19orf33, BAG5, ESPNL, EPHA10, USO1, SYNE2, ACVR2B,
SNAPC1, ZNF229, SESN2, KIF4A, CRIPTO, DOCK11, PDGFB, DNM3, ZFP91, TRPC1, UBE2Q1, ZNF326, TARBP2, LRP3, AVPR2, MRPL47, FBXL3, SS18L2, ENOSF1, CCDC194, ZNF84, IARS2, BMF, TCFL5, PRR36,
INTS4, TOP2A, ADAT1, EDNRB, SOCS1, GCSAM, TYMP, RIN2, EXOC5, LTBR, PEBP4, PRDX1, C6orf120, RTL10, ZDHHC5, RTF2, PARL, CEP15, CBFB, ARL4A, SBK3, LIX1L, VPS11, FBXW9, SACM1L,
SLC17A2, NUBP1, POU4F1, ZNF234, ZNF200, ENDOG, COXFA4L2, MXI1, TIPE1, PON3, SGTA, PINK1, PHKB, PCK2, VTA1, KRT4, KHK, ADPRS, UACA, SF3B6, ZDHHC12, CEP162, UBE2J2, CIC, NBPF1,
ZKSCAN3, DAPK3, PTN, AFF4, IER2, SIRT7, CYB5R5, AVPR1A, THAP8, ONECUT1, PALS1, MAP2K7, NPHP1, CFAP74, UMODL1, UFL1, SOCS6, INCA1, GPX3, KIAA1549, DYNLRB1, DNAH7, TAS2R14, TWF1, UBE2D2,
F2RL1, PTPN12, BBS9, ATOH1, FBXO45, CHMP3, RERGL, INTS7, ALG6, ZNF696, IVD, ADAMTSL5, ASPM, VWA5B1, LIAS, DVL3, EIF3M, ANG, LIG4, ZNF12, AP3S1, BHLHE22, ZMYND8, SNAPC4, CCDC22,
VWA5B2, CACFD1, SHROOM1, LYSMD2, FAM185A, IQCJ, DNPH1, QSER1, TEX15, CEP83, MAP6D1, HES7, TMEM234, INTS9, GCSH, RNF24, MUS81, NCKAP1L, RPL13, BRD8, MAJIN, MED12L, SELENOW, RRS1, GRK6,
AVEN, FOXN2, DCP1B, ZNF235, HMGN2, GEM, TFAP2B, BMP1, DNMBP, MYRIP, UXS1, GRHL2, GLMP, TSPAN9, GPR173, VPS16, SLC17A3, PDE12, FGF21, ATXN7, SLIT3, KHDRBS1, TMEM8B, DCK, TTC8,
SPARC, WASHC4, SERINC1, SPRY3, RRAGD, HSPB9, KCTD21, PITX3, MAPK15, CBX3, MATCAP2, KGD4, PIK3R3, MACROD1, TMEM74, SCRN3, SRD5A1, CTU2, SCAF11, TMEM140, CRY2, TPPP, LSP1, EXOC6B, TMEM205,
ANKRD26, HMGCLL1, FBH1, HAUS3, MYEF2, FIP1L1, OPTN, NKAIN4, WDR47, DDB2, LFNG, ENTPD7, GPAT3, EDN2, A1BG, EFNB2, CCDC86, RLIM, ZNF287, OSCAR, FAM216A, FNDC4, CZIB, CHST15, ZNF282,
HFM1, SMPD1, CRLF3, SYT8, PUS10, EPHA1, GNG12, COXFA4, GRHL1, CR2, GRIK5, STAP2, TRIM4, MSH5, VMAC, ZNF26, SPAG17, ZNF611, EPB41L4B, DNALI1, PAK6, RNASEH1, CLDN2, TRAJ37, PRAG1,
CLPTM1L, SHANK2, B9D1, KRT7, AOC1, TBC1D2B, MME, AMPH, E2F1, TNIK, CNOT12, GPCPD1, IFT25, GALNT4, ZC3H6, YWHAZ, PLK5, RASSF2, MORN5, RSPH4A, TXLNA, ADGB, TRMO, CMTM8, TCEANC2,
RELCH, ISG15, IFNAR2, FOXI3, KLHL17, RPRML, USP7, FIBP, CWC15, MAP2, CYB5B, SMIM24, SPG7, DPY19L3, TAPBPL, NHP2, TMEM150B, SRRT, HTD2, UGT2B10, DDX49, DOCK4, CLCF1, EXOC2, SETDB1,
AURKAIP1, HIRIP3, RNF213, GCDH, MPHOSPH8, TMEM60, IL10, EPS15, MAPKAPK2, MINDY2, AAAS, TRMT5, ITGA1, MOCS1, POU2F2, XYLT2, HEBP1, ALDH1L2, BTG4, LAPTM4A, DZIP1L, TFEC, DICER1, PRKAG3, EMC2,
CFAP299, ZNF761, PAPOLG, SEPTIN7, TMED1, SEMA4B, PHF2, GDF9, COL2A1, DLX5, JADE1, CPOX, MTMR10, DYRK2, DNAJC2, FBXO10, WAC, SENP5, CADM1, ACACB, GK, IDH3B, MED13L, NTAN1, ZUP1,
TMEM37, DGUOK, DBF4B, INSRR, ZNF764, ZC3H11A, OTUD7B, ARL6IP1, TPRX1, DUSP8, SPIB, UCN, ZNF747, NRP1, CD74, TBX6, DDX19B, ABHD17A, SNRPD3, UBE2D3, GULP1, EFCAB5, ADGRV1, CLBA1, TSNAX,
SYT4, USPL1, TPT1, ALDH4A1, FAM78A, ST6GALNAC3, TTC21B, TMTC4, CTSZ, PSME3, DOT1L, TYW2, DUSP3, P2RY10, FDX2, TMEM14B, RPS17, SELE, ATP5MG, EBF3, NOSIP, LSM5, HOXC5, PNMT, CIMAP1B,
BCKDHB, SLC14A1, FNDC3B, SULT1C2, ZNF146, SCAMP3, GOLM1, CD83, UCK2, WDR27, GTF3C6, RIN1, BCL7C, KLHL31, NFYC, LEO1, EPHX1, NLRC3, TMPPE, MSTO1, SAPCD2, TECPR2, RUNX3, ERRFI1, NDUFAF5,
PGAP2, YBX1, CRIP3, TMED2, TNKS2, LETM1, NFS1, CIROP, MKI67, OAS1, CDKL5, SRSF4, FBXO27, STAG3, ZNF664, CEP112, GALNT13, ZNF844, USP40, TTC23, PPP1R7, ZNF738, MAVS, PGK2, TAX1BP3,
ETF1, PHF23, KIF5B, PXMP2, ATN1, CCNA2, KLHL3, SELENOF, STXBP1, ZNF678, ALG5, SEZ6, APOL1, HIPK2, ABHD13, PM20D1, FCHSD2, PLTP, ZNF85, WASL, IL2, PRM1, CCL25, PIKFYVE, DLD,
SRSF8, EPPK1, KLF14, CREB3, ZNF486, SMIM10L1, LIG1, ZNF717, FGD3, TAF1D, WBP2NL, IGF1, ZNF561, SLC68A1, SH3GLB2, ZNF665, ARF3, SH3BGRL2, UTRN, THUMPD1, LYST, TMEM9B, PNPLA7, RNF169, CSTF2T,
RPL41, BTK, ARMC6, GEMIN8, TET3, NFATC3, ZNF57, ZNF560, VWA7, TSPAN4, MVB12A, MAPDA, TLCD3B, ATXN1, BEND6, TBC1D16, KHDC4, ZNF37A, SCT, ISOC1, PRPF40A, ZNF189, PIEZO2, OGDH, P2RX7,
DNAH9, WDR33, KIF13B, NR1D1, NELFA, ACY3, WDR6, MAGED2, MEMO1, RHPN1, SIK2, PHLDB1, ARTN, YTHDC1, ALKBH1, MYO5C, TMEM107, ICE2, SNAP23, PABIR2, MAGI3, WDR49, RANBP3, INTS14, CPNE5,
ZNF439, PCDHGC4, RASAL1, GNG7, LONRF1, SRRM4, DYNLT5, ERO1B, GATC, ZCCHC10, TNPO2, MTFP1, USP5, ZDHHC17, DNMT3B, BMPER, TUBB2B, GLA, MED31, ENTPD4, HERC3, MRPL46, NPFF, PDE5A, PROM1,
RSF1, SLC35G6, ARL2, CBX1, TRNAU1AP, SGMS2, DDX25, TBK1, SCGB2B2, KIF3B, PANK4, SH2D4A, PDCD6IP, RRAGB, DNAJC24, C2CD4C, ZNF671, HBP1, ZC3H12A, ATP5F1E, LATS2, HMG20B, NICOL1, ZSWIM8, GAS2L3,
C12orf43, POFUT3, HAP1, PMVK, RAB3GAP2, ZSCAN21, LYPD4, GBF1, MYH6, ATP6V1F, MYNN, MNS1, CUTA, GOLGA5, MAST4, TMEM33, STK40, LENEP, RCHY1, JMY, NDUFAF8, ALS2, SCNN1B, MCOLN2, EIF4A2,
MSLN, ZFYVE1, DCP2, CLIC3, CDHR2, METRN, POLR2E, PNPLA1, HECTD3, BEX4, GPA33, SYAP1, REV3L, FZD4, ALS2CL, TTC7A, TAF8, KLHL9, CYP4F22, GRPEL2, ACD, DYNC1I2, RNF214, BTG3, GAS2,
DPYSL4, ZNHIT6, CARNMT1, DNAJB14, YIPF4, BAHD1, KATNIP, ZNF782, RRP7A, SERPINE2, TRIM29, SOCS2, DCAF5, IL11, PDE3A, RNF181, DNASE1L1, CEBPG, SRSF6, FBXW8, MTA3, RAB5C, CCZ1B, NECTIN1, DBI,
GNG5, PANX1, SLPI, RPTOR, SUPV3L1, CD151, SETMAR, PPIH, ZIM2, MTERF3, SECISBP2L, PARM1, CDKN1B, HTRA3, MYLK, SMC4, FLAD1, GRB7, PDZD7, YY1AP1, DUSP6, ADGRA3, HJV, LMF1, ZFP2,
COX16, PLCXD3, SELENOS, AUH, PIDD1, RRAS, MPLKIP, DYNLL1, PPTC7, SAV1, NR2C2, SERPINA3, MACIR, ZNHIT1, ACP1, SACK1A, ANKRD12, CBX5, NIPAL4, COX8A, TUBE1, MELTF, DNAJC11, FBXW11, RNF44,
CAMK1, ZNF776, RBM11, UBAP1, PPP1R15B, CCR3, CCDC124, RAVER2, FES, ASPNAT, ELOVL2, SEMA3F, BRD1, HORMAD2, PSMB2, IGFBP6, PTAR1, SLC25A32, BTG2, ZBTB21, LPAR4, CSKMT, RPLP2, C1orf50, PDAP1,
MPDU1, SCARF2, ETV3, SLC25A40, TARS1, BRIP1, CREB3L3, PRKAG2, STARD3, AAGAB, RNF31, OIT3, BNIP3, GPT, SPA17, ALOX5, ZNF732, RHCE, YIF1B, HOXC4, DNAJC6, GJB1, RTL6, PIGL, CRYBG3,
XPNPEP1, CHRD, CYB561D2, GAREM2, SEPTIN11, IGLV5-37, DEDD, ELANE, CPHXL, GALR2, KRTAP5-7, C15orf61, VAC14, CXCL5, CEP128, SYNJ2, C6orf136, ERO1A, HOOK2, CDC42BPB, TCAIM, TMEM134, FMO5, SLC35E4, ZNF626,
PIN1, MRPS26, MPZL1, RPL3L, NSUN2, CYP4F3, RMND5B, HNRNPC, ZSCAN25, SNAI2, IL31RA, DYNLRB2, KCNMB4, PTX3, TRIM31, CCDC120, CHSY3, UBE2D1, WHRN, SASH3, LRRC63, SENP7, PMEL, TMEM185A, ARID3A,
OGG1, CDK6, C1orf94, IRX2, UXT, OLIG3, MAP3K7, WBP1L, TSGA10, SACK1H, H1-3, ABHD18, TERF1, NEURL3, ZNF93, ARPC5L, ELK1, SLC66A1LP, ARHGAP30, INAVA, PPP1R3D, PDCL, ROCK1, C1orf159, COA7,
PPY, ELK4, GPR87, PCF11, PLA2G12B, CHRNA9, SSX2IP, YBX2, FXYD5, NKX3-1, CCT4, FAM9B, ATP5MC1, VPS37A, EDEM3, KIF20A, CENATAC, EPOR, ZKSCAN5, FAAH2, AGO3, SPTLC1, LDHD, DHRS11, MYBBP1A,
NIPBL, FAM76B, CD40, NUB1, TRAF2, RBM5, TMEM168, FBXL13, SNX1, MTUS1, SYCP2, CYP24A1, CDKN2A, SERPING1, GATD1, CENPQ, CD69, INSM2, STX1A, RAD51B, FOXM1, CCDC93, NUS1, RBBP7, DUSP2,
C8orf88, XIAP, METRNL, PRG4, TESC, PSTK, CEP57L1, DPPA2, PI4K2A, POLR1G, DPM3, PIK3R4, C8orf44, ABHD8, BCKDK, PURB, PLEKHA2, ZFAND6, TBR1, RALBP1, RHEX, TMEM63A, PTMA, PITX2, APOA2,
LZTS2, NR4A2, PPA2, CAMTA1, ATAT1, COL1A2, BPIFB2, CACUL1, UGGT1, PARK7, LURAP1, TP53, MPST, UGP2, SH3GL2, AIPL1, OAZ2, STK16, CCT6B, ZNF43, DDA1, MCOLN1, PSTPIP2, IGFLR1, ADRB3,
NME3, TEX38, PKP4, CDK9, SIX5, CAMKMT, GOLIM4, EXOSC9, PTK7, MIGA1, ATG13, TMSB4X, MSMP, PSENEN, ARAP2, POC1B, ZNF219, CYP20A1, IER5, SETD9, SSRP1, UBE2M, SH3PXD2A, B3GNT2, SYDE2,
SEMA4F, F2, VEZT, TRIM3, APOB, GJB3, DLST, CIAO2B, RBM15, NUTM1, DOP1A, PTRHD1, FGF20, RHBDD1, SLBP, CABLES2, SF3B5, ANK2, WDR17, MARK4, PRPF6, ZNF784, MYCBP2, LORICRIN, ZNF600,
FGFR2, PALD1, SOS2, CACNA1F, ZNF253, BBX, CD1D, RPA1, GNAZ, CEP43, ZCWPW1, DNAI4, NT5DC2, QSOX1, NXN, CDK17, CHURC1-FNTB, FMNL1, VAX1, YME1L1, ZNF462, CCNK, PRRG2, ZNF525, NPHP3,
SLC46A3, DUSP10, ARPIN, SLC39A14, GDF15, CSRNP2, TOR1AIP2, CDADC1, TRUB1, THAP5, ADRA2B, UNC119B, AKAP5, PSD4, TAF4, MYL12B, PRKX, TTC9, HEY2, NOL6, DOK1, CEP19, KRTAP13-3, LDAF1, NFKBIL1,
CENPV, PSME1, NDRG1, NSUN6, GSTZ1, RAI1, EMCN, OSTC, ZNF638, ZNF474, ZBTB35, OCEL1, PRKAB2, MUC21, ERMP1, C6orf62, MAP3K7CL, PELI1, FAT1, PLAA, VAMP2, BRINP2, RPS15A, MARCHF6, PPP4R1,
INTS11, SPAAR, HELZ, TZMP1, OPRM1, ICAM2, ACVR1, TRIM65, LINS1, OLFM2, GCN1, WARS2, ATP8B3, PNISR, BAIAP2, RELA, DYNLT3, ICAM3, SLC2A10, SYNPO2, SEMA6C, FAN1, ZNF77, PLLP, IRS2,
NDOR1, CLEC19A, UBQLN1, GRK5, CA9, GNRH2, PRPF8, CBR1, RND1, ACTN4, ADPRM, CC2D1A, BPHL, KMO, CCNI, HOXA5, INF2, LARS2, GDNF, POLR1D, ZC3H12D, PTGIR, CHN1, ARAF, RNF6,
LAMB2, EBF2, CCDC163, RAPGEF1, CA5A, TPPP3, AP2A1, CRHR1, VEZF1, PEX3, CDK5R2, MCPH1, IFT22, TTC1, SEC23B, SPATA20, CD99, UVRAG, KLK13, PPP2R2D, LRRC37A3, NT5C3B, RNFT2, FERMT3, TMX4,
RBM18, NKX1-2, TMEM161A, ZCCHC17, NUDT2, HNF1B, PKIG, OSTM1, UPP2, RGS19, SEC14L4, RPL34, METTL26, DNAH11, TPCN1, CIAO3, SMARCA1, SRRM5, ACOX1, PPAN, SMDT1, NEDD4, LRRC56, CDC73, UBE2N,
TSPAN15, RGCC, HOXA11, GMPPB, ZNF581, TBC1D32, RELB, NR4A1, TMEM106B, GOLGA8A, NBAS, SPECC1, FRYL, FASTKD3, NES, ZC3H11D, PLK3, ZNF630, ST7, HAVCR2, HAMP, RAD51AP2, VPS4B, YPEL1, EIF2D,
FBXL7, ZBTB16, MAP3K6, RIN3, C4B, TXLNB, MET, PABPN1, SELPLG, ENTPD6, BCAM, CERS4, PGR, HPS5, TOMM34, TULP2, TOP3A, PROSER1, CHCHD5, FOXD1, COX15, ITPRIPL2, ARID2, TRMT2A, AQP5,
PDHA2, H2BK1, ACHE, WDR73, ABR, MSL1, GATB, RPAIN, ANTKMT, ZNF841, PIGG, NSRP1, PCBD2, MANEA, CRAMP1, MTURN, IL3RA, SEC16A, SCN4A, NSA2, EIF2B2, COG1, PIGA, BOP1, TOMM5,
CCDC97, IVNS1ABP, CNTNAP1, HCK, TRA2A, GUCA2A, ELMOD3, MRTFB, BTD, FOXB1, ZNF766, CIPC, OSMR, TRAPPC5, ELOVL1, GGCX, GPHA2, CD163, MTAP, SLC7A2, ZCWPW2, REX1BD, COX6A1, F11, MLH1,
JAKMIP1, FAM3A, FKBP1B, TLX3, CDKN1C, TMEM187, PFAS, ZNF264, IRAK1BP1, CEP350, NFXL1, RAB22A, MRRF, COL4A4, VWA5A, ARVCF, TNFRSF4, C9orf85, OSER1, UQCC2, ACOT12, APOC3, ADCK5, ZNF160, ZNF503,
PLVAP, LRCH3, KAT14, TASP1, FAM117A, EFCAB11, BCAR1, SNF8, WFIKKN1, RPS28, RIDA, GABARAPL2, ALK, FBXO41, TSC22D2, KCNF1, MGME1, GMPR2, HSPB8, ATP5ME, H2BC13, LCORL, ZC3H4, ATRX, PADI1,
TNFSF13, MRPL3, KAT5, FAM114A2, CXXC4, RABL3, EP400P1, SRM, TOGARAM1, ZNF502, NDUFV3, EYA1, MST1, SLC6A4, USP54, PNRC2, FAM168B, SLC25A3, FSTL3, PRKRIP1, TANC1, C19orf25, MATCAP1, MIA3, ADGRG6,
MTMR3, IRF6, TCF7, PHC3, TMEM69, ZBTB24, SCG5, KCNJ4, SKP1, FRA10AC1, BLNK, TSPAN14, KRABD2, RGS13, NUBP2, SSTR5, DHRS3, SGPP1, RPIA, STARD10, UTP25, WDR18, GLYR1, ZNF708, SNRK,
PPP1R21, RAB39A, CEP126, SIX6, STKLD1, IGLV4-60, CHTF18, MAIP1, PON2, TTYH2, SFPQ, IFT122, TSPOAP1, TRMT10A
